glomerulonephritis
Drosophila melanogaster, Alliance of Genome Resources disease annotations

A nephritis that causes inflammation of the glomeruli located in kidney.

Identifier: DOID:2921
Synonyms: Bright disease
Parent terms: is a nephritis; is a Glomerular Diseases
Child terms with annotated genes: glomerulosclerosis (52); lupus nephritis (6); lipoid nephrosis (2); membranous glomerulonephritis (22); acute proliferative glomerulonephritis (3); IgA glomerulonephritis (37); rapidly progressive glomerulonephritis (3); anti-basement membrane glomerulonephritis (25); mesangial proliferative glomerulonephritis (16)
Evidence codes: IEA electronic annotation

Associated genes (41):
- Acer (Angiotensin-converting enzyme-related): implicated via orthology, IEA based on Ace (Rno)
- Ance (Angiotensin converting enzyme): implicated via orthology, IEA based on Ace (Rno)
- AnxB10 (Annexin B10): marker via orthology, IEA based on Anxa5 (Rno)
- AnxB11 (Annexin B11): marker via orthology, IEA based on Anxa5 (Rno)
- AnxB9 (Annexin B9): marker via orthology, IEA based on Anxa5 (Rno)
- cd (cardinal): implicated via orthology, IEA based on TPO (Hsa) | marker via orthology, IEA based on MPO (Hsa)
- CG10211 (uncharacterized protein): marker via orthology, IEA based on MPO (Hsa)
- CG7560 (uncharacterized protein): implicated via orthology, IEA based on MTHFR (Hsa)
- Cndp2 (Cytosolic non-specific dipeptidase 2): implicated via orthology, IEA based on CNDP1 (Hsa)
- Cyp9b1 (Cytochrome P450 9b1): implicated via orthology, IEA based on Tbxas1 (Rno)
- Cyp9b2 (Cytochrome P450 9b2): implicated via orthology, IEA based on Tbxas1 (Rno)
- Cyp9c1 (Cytochrome P450 9c1): implicated via orthology, IEA based on Tbxas1 (Rno)
- Cyp9f2 (Cytochrome P450 9f2): implicated via orthology, IEA based on Tbxas1 (Rno)
- Cyp9f3 (Cytochrome P450 9f3): implicated via orthology, IEA based on Tbxas1 (Rno)
- Cyp9h1 (Cytochrome P450 9h1): implicated via orthology, IEA based on Tbxas1 (Rno)
- cysu (Curly Su): marker via orthology, IEA based on MPO (Hsa)
- Fak (Focal adhesion kinase): marker via orthology, IEA based on PTK2B (Hsa)
- kay (kayak): marker via orthology, IEA based on Fos (Rno)
- Mad (Mothers against dpp): marker via orthology, IEA based on Smad1 (Rno)
- mew (multiple edematous wings): marker via orthology, IEA based on Itga3 (Rno)
- mys (myospheroid): marker via orthology, IEA based on ITGB3 (Hsa), Itgb1 (Rno), Itgb3 (Rno)
- nec (necrotic): marker via orthology, IEA based on Agt (Rno)
- nej (nejire): marker via orthology, IEA based on EP300 (Hsa)
- Pvf1 (PDGF- and VEGF-related factor 1): implicated via orthology, IEA based on Pdgfb (Rno)
- Pxt (Peroxinectin-like): marker via orthology, IEA based on MPO (Hsa)
- Spn27A (Serpin 27A): marker via orthology, IEA based on Agt (Rno)
- Spn28B (Serpin 28B): marker via orthology, IEA based on Agt (Rno)
- Spn28Da (Serpin 28Da): marker via orthology, IEA based on Agt (Rno)
- Spn28Dc (Serpin 28Dc): implicated via orthology, IEA based on SERPINE1 (Hsa)
- Spn28F (Serpin 28F): marker via orthology, IEA based on Agt (Rno)
- Spn31A (Serpin 31A): marker via orthology, IEA based on Agt (Rno)
- Spn38F (Serpin 38F): marker via orthology, IEA based on Agt (Rno)
- Spn42Dc (Serpin 42Dc): marker via orthology, IEA based on Agt (Rno)
- Spn42Dd (Serpin 42Dd): marker via orthology, IEA based on Agt (Rno)
- Spn43Aa (Serpin 43Aa): marker via orthology, IEA based on Agt (Rno)
- Spn47C (Serpin 47C): marker via orthology, IEA based on Agt (Rno)
- Spn53F (Serpin 53F): marker via orthology, IEA based on Agt (Rno)
- Spn55B (Serpin 55B): marker via orthology, IEA based on Agt (Rno)
- Spn88Ea (Serpin 88Ea): marker via orthology, IEA based on Agt (Rno)
- Spn88Eb (Serpin 88Eb): marker via orthology, IEA based on Agt (Rno)
- Tsf2 (Transferrin 2): marker via orthology, IEA based on TF (Hsa)

Further genes annotated to more specific terms (89):
scra, CG13282, hh, CanA-14F, CG7497, Rho1, Nos, dap, Ask1, mTor, CG13950, sns, Nep4, WASp, Arp3, Shc, Kdm3, Magi, Hr38, CG5162, CG4968, CG5665, p38a, CG13133, sli,
Sec6, Ance-2, CG6867, Ance-4, Ance-5, CG8507, Hasp, Cdk2, Dgkepsilon, C3G, hts, Tehao, beta4GalNAcTA, CG6431, cindr, LpR1, Pp2B-14D, CG42540, Actn, bsk, CG4461, Bhmt, Gadd45, RapGAP1, CG10621,
Stat92E, Mmp2, CG18641, sty, Nep2, Nep1, CG10163, form3, if, LpR2, Tl, Mcr, l(2)efl, Ccn, Spn28Db, Pde11, crb, CanA1, SmE, Csas, htl, ldd, Jra, hbs, mgl,
Ance-3, p38b, Sox15, CG34448, btl, Su(var)2-10, InR, Tmem63, CG18258, SPARC, CG30183, fw, sv, Toll-9
